PU-WS13
Homo sapiens, Probes & Drugs

Targets (4):
- HSP90AA1 (heat shock protein 90 alpha family class A member 1): biochemical pActivity 4.56
- HSP90AB1 (heat shock protein 90 alpha family class B member 1): biochemical pActivity 4.38
- HSP90B1 (heat shock protein 90 beta family member 1): inhibitor; biochemical pActivity 6.66
- TRAP1 (TNF receptor associated protein 1): biochemical pActivity 5.14
